Organism: Homo sapiens
Source: ChEA3 tissue library, upper GI
Content: genes co-expressed with the factor in samples of this tissue

Co-expressed genes (300):
TOMM22P5 RP4-800M22.1 RP11-91I11.1 CCNB3 SMARCE1P2 SYP RP11-115N12.1 RP11-1396O13.1 RP11-713C19.2 RP11-359H18.2 TUBB4AP1 RPL5P31 RP11-640N20.6 RP11-385D13.1 GAPDHP74 CTC-308K20.4 RPL7P37 LRTM3 OSCAR MTND4P15 AC118758.1 RPS26P31 GS1-111G14.1 ARMC10P1 RPL12P14
RP11-210N13.1 AC073072.7 ACYP2 SEPTIN12 AP000687.1 SUPT20HL1 HTR7 CGB2 PGPEP1L RP11-89K11.1 CTD-2086L14.1 RPL7P47 CCDC71L CTB-134H23.2 RP11-423E7.1 SRSF3 LY75 CTD-2207L17.1 ARHGEF6 RP11-229M1.2 RP4-641G12.3 SRSF10P1 RPL7AP66 HMGB1P4 CTB-60B18.22
AP000350.10 CGB7 SLC25A38 PPIAP28 SALL1 RPL12P37 ABCC2 CARF RP11-546B8.5 RPL19P21 ACTG1P21 ZNF384 TIMM22 MYL5 FAR2P2 ZEB2P1 MTCYBP28 NLGN4X PFKFB1 RPL21P120 AC084219.2 CHI3L1 ZNF90P1 DDX11L9 RP11-170M17.2
RP11-481H12.1 SLC16A2 RP3-476K8.4 RP4-665N4.4 C1QTNF7 ARL4D SUMO2 CTD-2036J7.1 PGM1 RP11-157F20.1 EID2B PREPL TWSG1 C22orf46P PPIH RP11-343B5.1 SPATA9 FDX2 C8orf48 RPS20 BCAS2 TRPC1 ZNF799 RNF216P1 GLI4
CLEC12B RP11-64D22.1 AC068137.13 ZNF467 LAMP3 OR6C1 BICRAL TRMT112P3 RPL17P26 AS3MT PRKACA SLC2A7 IKZF5 RP11-417J1.3 MAP1LC3A UBA52 LSM8 RP11-950K24.2 RPS12P28 ZNF385D GNPTG IL18BP NME4 KCTD9P1 WDR87
PCIF1 RPL6P30 LINGO4 RPS27 ELFN1 SPDYE21 CTD-2165H16.3 CHSY3 RPS29P6 MTND3P22 LY96 C6orf141 GAS2L1P2 ENO4 TENT5A STC1 AIPL1 PPP1R3D NPM1P33 RPLP1 SHISA3 EEF1DP7 ATOX1 RABEPK HESX1
RP11-114H7.1 MFAP4 FOXG1 RP11-140L24.3 ANKRD30BP3 SMIM20 RFTN2 EOLA1 HGF CTA-963H5.5 EMC7 KBTBD7 PNPLA4 CTC-563A5.4 NANOGP1 CIAO2B RPS15A RP1-89D4.1 CLK4 LHPP TAF3 RPL23AP65 MRPS28 SEMA4D H3C9P
CMTM3 CIROZ OR7E126P GPR3 AC006386.1 AC012005.1 RPL21P129 HUNK RAB24 SMIM13 GPR26 COMMD6 RAD9B KPTN ARL16 RPS27P23 CD300LB WRAP73 RP1-273G13.1 HYPK EEF1B2P6 RPS3AP5 RPS25 MCM6 EIF5AP2
RP11-157G21.2 STX8 RPL36AP48 LARP4P LTC4S CTD-2290C23.1 COL16A1 TIMM9 HMGXB4 POLR2K RP11-701I24.1 HPGDS TMEM230 EMP3 ATF5 NMNAT1P1 RP11-548K12.2 HOXA3 RPS3AP30 RP11-326E7.1 RNASE1 UIMC1 TBC1D3P2 TMEM237 RP11-93K22.1
DGAT1 RP11-368M16.6 RP3-507I15.1 HNRNPA1 MED21 JMJD6 RBAK CYP1B1 MRPS18B RP11-101O6.2 AL138479.3 TMEM100 GPN3 SKP1P1 ARIH2OS FPR1 AC111200.2 FABP5P1 RPL27A MDK NENF PMFBP1 UBALD1 CDKN1B TCIM
IFT56 SCB-64M4.1 EPDR1 MYDGF TNF AXIN2 METTL23 CLEC11A HHIPL1 USP8P1 CFAP68 RP11-226L15.1 ZNF676 ZNF230 HACD4 MRTO4 CIAO2A ATP5PF GLT8D2 MRPL43 NAP1L1 RPL37A RP11-247I13.3 EPHA5 NECAB1
RP13-585F24.1 TBCAP3 EEF1A1P7 LAMTOR4 SUB1 LUM RP11-57G10.1 MTHFS TFEC B3GALNT1 ZNF215 ZCWPW1 CEP135 CDC42EP2 BGLAP ADGRG5 RSL24D1 RCSD1 NOSIP RHEBP2 AC017081.1 AC017081.3 TOMM5 PES1P2 TCF7L1

Transcription factor: ATF1 (activating transcription factor 1)
